# negative regulation of heart rate

Organism: Homo sapiens
Source: Harmonizome dataset GO Biological Process Annotations 2015
Set type: biological process

Any process that stops, prevents or reduces the frequency or rate of heart contraction. (Gene Ontology, GO_0010459)

Genes (10):
- AGTR2 (angiotensin II receptor type 2)
- NPFF (neuropeptide FF-amide peptide precursor)
- FKBP1B (FKBP prolyl isomerase 1B)
- TAC1 (tachykinin precursor 1)
- ADRA1A (adrenoceptor alpha 1A)
- SRI (sorcin)
- PLN (phospholamban)
- UTS2 (urotensin 2)
- SPX (spexin hormone)
- SPTBN4 (spectrin beta, non-erythrocytic 4)

Link: http://amigo.geneontology.org/amigo/term/GO:0010459
